Organism: Rattus norvegicus
Source: Gene Ontology annotations
Aspect: cellular component
Evidence codes: IEA electronic annotation; ISO sequence orthology

Genes annotated directly (3):
- Mis18a (MIS18 kinetochore protein A): part of, IEA; ISO
- Oip5 (Opa interacting protein 5): part of, IEA; ISO
- Mis18bp1 (MIS18 binding protein 1): part of, IEA; ISO

GO term: CENP-A recruiting complex
A protein complex that includes Mis16(Yippee family) and/or Mis18 (WD repeat) subunits that is involved in the deposition of centromere specific (CENP-A containing) nucleosomes at the centromere.
Identifier: GO:0098654
Parent terms: is a nuclear protein-containing complex
